hallux valgus
Homo sapiens, Harmonizome dataset HPO Gene-Disease Associations

Lateral deviation of the great toe (i.e., in the direction of the little toe). (Human Phenotype Ontology, HP_0001822)

Link: http://compbio.charite.de/hpoweb/showterm?id=HP:0001822
Set type: phenotype
Association: gene-phenotype associations by mapping disease genes to disease phenotypes
Measurement: association by data aggregation

Genes (32):
ACVR1 AKT1 ATL3 B3GALT6 BAZ1B BMP2 BMPR1B CLIP2 COL1A1 COL5A1 COL5A2 DYRK1A ELN FGFR2 FGFR3 GDF5 GTF2I GTF2IRD1 HOXD13 IL11RA LIMK1 PTEN RBBP8 RFC2 SCARF2
SF3B4 SLC16A2 SLC29A3 TBL2 TCF12 TP63 TWIST1
